Organism: Mus musculus
Source: miEAA, GO Annotations indirect mature

microRNAs (3):
mmu-miR-703, mmu-miR-590-3p, mmu-miR-362-5p

microRNA set: negative regulation of steroid hormone biosynthetic process (GO:0090032)
